PMC3500769-srep00875-s3.xls-PAX2-Time 24 PAX2
Homo sapiens, Enrichr library Rummagene transcription factors

Study: PMC3500769
Set type: gene sets mined from supplementary tables of open-access papers
Resource: https://rummagene.com/

Genes (286):
GABPB2, SEC16B, USP10, STX16, APPBP2, VAV3, BCL2L10, RAE1, BTBD7, KCND3, CHD6, NKX2-8, CMC2, VANGL1, RUBCNL, SKA2, TSPAN2, PRRX1, CYP19A1, ARPP19, P2RY6, VRTN, TNFSF18, PC, FOS,
NHLH2, S100A11, SRGAP1, AMPD1, SLC25A24, CHEK2, TSHZ2, CRISPLD2, LCP1, PKP1, LRFN5, SHCBP1L, KCTD4, PLEKHH1, CHCT1, CLTC, HEATR6, TTLL9, TDRKH, ATOSA, NRXN3, PPFIA1, CFHR4, AP4E1, APP,
C4BPA, NUMB, CDC50B, ARL4D, HIPK1, MC3R, XPR1, FLRT2, DTWD1, FCHSD2, MIPOL1, CTAGE9, DHX40, ZBP1, GNAS, ARNT, TSHR, ADAR, CTAGE15, RBM38, NIBAN1, TEX14, EYA2, AP4B1, PPM1D,
BMP7, PRMT6, S100A10, NPEPL1, NCOA3, TRPM7, ARFGEF2, B3GALT2, SLC39A9, NTNG1, DDAH1, RAB22A, NELL1, STX6, MIMS2, NAV1, TXNDC16, CBLN4, INTS2, NEGR1, FAM163A, DENND2C, LRRC74A, USP14, SCG3,
IER5, CTAGE6, TFAP2C, TRIM33, CRNN, ZNF217, ERH, PFDN4, CA4, OLFML3, TTC6, EEIG2, BANP, DEFB119, HJV, KCNT2, BCAS2, ATP1A1, PDE3A, GPATCH2, PARD6B, HORMAD1, YPEL2, CFHR3, DGCR6L,
CDC27, CTAGE1, NIN, USP50, VAC14, TSG101, XKR7, MTIF3, PTRH2, TLK2, MDGA2, PTPRT, VAPB, ADAMTS18, RAD51C, DLST, LRRC42, LRCH1, CASQ2, DGCR6, PECAM1, TBX2, PDE4DIP, NOTCH2, FBXO31,
RTEL1, MAB21L3, FAM227B, FOXA1, NGF, DMXL2, SEC22B, REG4, BRIP1, TRIM37, BCAS1, MYO5C, CCM2L, TPX2, TUBD1, COX16, NRAS, CACNA1C, SULF2, IL24, USP8, RELT, TMOD2, FANK1, CDYL2,
HDC, PI4KB, MED13, ZFP64, GPHN, CACNA1E, USP6, LCOR, DDX59, ZMYND8, ACP6, TSHB, TCHHL1, DHX32, BCL2L15, METTL9, PARN, SPO11, HFM1, SAMD11, SYNJ2BP, TNNT2, CDH4, TEAD1, ADAM30,
CYP24A1, LEO1, IQSEC3, CTAGE4, MAPK6, HAO1, BCL2L1, CSRP1, MYO5A, CTAGE8, TEX2, CSDE1, HTR2A, BAZ1A, PPM1E, KCNK2, SYT6, RAD51B, ESD, LIN52, SIKE1, FGF7, RALGAPA1, CTCFL, DNAJB13,
USP32, WDR74, TIPE3, TAFA2, DYNLRB2, PMEPA1, LEMD3, HM13, KMT5B, ADCK1, MIA2, DOK5, DEFB118, RIPOR3, TOP1, PHTF1, ACBD6, FBXO33, RPS6KB1, TTC7B, SLC8A3, ONECUT1, SYCP1, RGS6, NLE1,
CD160, TSEN15, SLC22A15, WFDC2, PCK1, CALM1, ZHX3, TBX4, WDR72, PREX1, CUL2, DCLRE1B, BCAS3, SPCS2, HRNR, VMP1, CDH13, KCNJ4, PTPN22, FAM20B, SLC27A2, TTLL5, GLDN, RSBN1, PPP2R5E,
DPF3, DEFB123, MED6, HYDIN, GJA5, CTSS, HMCN1, ATP4A, ATP8B4, MICAL2, UVRAG
